Organism: Homo sapiens
Source: DisGeNET, all sources
Class: Disease or Syndrome

Score below 0.1, mostly text-mined (31):
IL6, MC5R, RBP3, CAPN5, IL2, IL17A, TRIB2, ADA, AHR, ARG1, FMNL1, CD28, IFNA1, IFNA13, IFNG, IL10, IDO1, SERPINF1, POMC, CXCL12, STAT3, STAT6, SOCS1, CD83, SGSM3,
TBX21, FOXP3, NLRP3, IL27, MIR155, MIR30B

Disease: Autoimmune uveitis
UMLS: C3888523
